GO term: cranial nerve development
Species: Sus scrofa
Database: Gene Ontology annotations
Description: The process whose specific outcome is the progression of the cranial nerves over time, from its formation to the mature structure. The cranial nerves are composed of twelve pairs of nerves that emanate from the nervous tissue of the hindbrain. These nerves are sensory, motor, or mixed in nature, and provide the motor and general sensory innervation of the head, neck and viscera. They mediate vision, hearing, olfaction and taste and carry the parasympathetic innervation of the autonomic ganglia that control visceral functions.
Identifier: GO:0021545
Parent terms: is a nerve development
Child terms with annotated genes: olfactory nerve development (2); optic nerve development (1); oculomotor nerve development (2); trochlear nerve development (1); trigeminal nerve development (8); abducens nerve development (2); facial nerve development (6); vestibulocochlear nerve development (5); cranial nerve morphogenesis (12); cranial nerve maturation (1); cranial ganglion development (4)
Aspect: biological process
Evidence codes: IBA biological aspect of ancestor; IEA electronic annotation

Genes annotated directly (1):
- CHD7 (chromodomain helicase DNA binding protein 7): involved in, IBA; IEA

Further genes annotated to more specific terms (19):
- NRP2 (neuropilin 2)
- TIFAB (TIFA inhibitor)
- ISL1 (ISL LIM homeobox 1)
- NEUROG1 (neurogenin 1)
- PHOX2A (paired like homeobox 2A)
- SIX4 (SIX homeobox 4)
- TMEM126A (transmembrane protein 126A)
- NRP1 (neuropilin 1)
- PLXNA3 (plexin A3)
- HOXA1 (homeobox A1)
- EGR2 (early growth response 2)
- POU4F1 (POU class 4 homeobox 1)
- CTNNB1 (catenin beta 1)
- PLXNA1 (plexin A1)
- PLXNA4 (plexin A4)
- ACKR3 (atypical chemokine receptor 3)
- MAFB (MAF bZIP transcription factor B)
- NPR2 (natriuretic peptide receptor 2)
- SEMA3F (semaphorin 3F)
